GO term: Golgi to endosome transport
Species: Rattus norvegicus
Database: Gene Ontology annotations
Description: The directed movement of substances from the Golgi to early sorting endosomes. Clathrin vesicles transport substances from the trans-Golgi to endosomes.
Identifier: GO:0006895
Synonyms: Golgi to endosome vesicle-mediated transport; TGN to endosome transport; trans-Golgi to endosome transport
Parent terms: is a post-Golgi vesicle-mediated transport; is a cytosolic transport
Aspect: biological process
Evidence codes: IBA biological aspect of ancestor; IEA electronic annotation; ISO sequence orthology; ISS sequence or structural similarity; TAS traceable author statement

Genes annotated directly (17):
- Ap4m1 (adaptor related protein complex 4 subunit mu 1): involved in, ISS; IEA; ISO
- Ap1ar (adaptor-related protein complex 1 associated regulatory protein): involved in, IEA; ISO
- Gbf1 (golgi brefeldin A resistant guanine nucleotide exchange factor 1): involved in, IEA; ISO
- Armh3 (armadillo-like helical domain containing 3): acts upstream of or within, ISO
- Dop1a (DOP1 leucine zipper like protein A): involved in, IEA
- Tgoln2 (trans-golgi network protein 2): involved in, TAS PMID:9693371
- Aldh7a1 (aldehyde dehydrogenase 7 family, member A1): involved in, ISO
- Sort1 (sortilin 1): involved in, IBA; ISO
- Sys1 (Sys1 golgi trafficking protein): involved in, IBA
- Rab14 (RAB14, member RAS oncogene family): involved in, TAS PMID:15004230; IEA; ISS; IBA; 1 more
- Dop1b (DOP1 leucine zipper like protein B): involved in, IEA
- Eps15 (epidermal growth factor receptor pathway substrate 15): involved in, IEA; ISO
- Coro7 (coronin 7): involved in, ISS; ISO
- Klhl20 (kelch-like family member 20): involved in, ISS; IBA; ISO
- Gga2 (golgi associated, gamma adaptin ear containing, ARF binding protein 2): acts upstream of or within, ISO
- Slc30a6 (solute carrier family 30 member 6): acts upstream of or within, ISO
- Kif16b (kinesin family member 16B): involved in, ISO
